spinal cord neural rod
Danio rerio, ZFIN single-gene phenotypes, by affected structure or process

Portion of the posterior neural rod that gives rise to the spinal cord neural tube.

Identifier: ZFA:0007035
Parent terms: is a anatomical entity; is a portion of tissue; part of posterior neural rod
Aspect: zebrafish anatomy

Genes whose perturbation gives this phenotype (2):
- bmp2b (bone morphogenetic protein 2b): (neuron absent) bmp2b<ta72a/ta72a> (TU) ZDB-PUB-970210-7
- bmp7a (bone morphogenetic protein 7a): (neuron increased amount) bmp7a<ty68a/ty68a> ZDB-PUB-970210-7; (neuron mislocalised laterally) bmp7a<ty68a/ty68a> ZDB-PUB-970210-7
